TEAD1 (TEA domain transcription factor 1)
Homo sapiens, ChEA3 tissue library, lymphatic

Content: genes co-expressed with the factor in samples of this tissue

Co-expressed genes (300):
KIRREL1, PARVA, DNALI1, RBFOX2, POGLUT3, NCKAP1, SH3PXD2B, VCL, MARVELD1, TIMP2, SPARC, FZD1, RASAL2, CDC42BPB, CAMSAP2, WLS, ATP2A2, KIF13A, ASPH, HRH1, LIMA1, PDLIM4, ITGB5, BNC2, EPS8,
TPBG, PDLIM5, CHST3, FBLIM1, ACTN1, WASL, ADAMTS12, MEIS3P1, AMOTL2, CALU, FKBP14, ZNRF3, KANK2, ASAP2, CERCAM, SYDE1, CLIC4, AFAP1, MATN3, NRSN2, SNAI2, PPP2CB, PLOD2, NFIX, FGFR1,
EVC, LAMC1, MYOF, ITGA3, RGMB, FN1, TUSC3, GPR156, ALDH1L2, DDR2, DZIP1, HOXC8, GPX8, FERMT2, BACE1, FSTL1, PCYOX1, CDKN2B, CKAP4, LOX, LRP11, RAB23, SCARB2, TWSG1, ARHGAP21,
NIBAN2, VAMP3, FKBP10, SEMA3C, PRRX2, SNX7, PFN2, SGCB, SPIRE1, CAVIN1, NCS1, LAMB1, SH3D19, EGFR, CALD1, PRKAA2, CALHM5, PARD3, GNAI1, TPD52L2, GNA11, CTTN, BMP1, DCBLD2, RBMS2,
PTK2, OCRL, KIF1B, MEIS3P2, COL5A2, PKD2, MET, TJP1, CLMP, BTC, DNAAF9, FMNL2, SPRED1, DLC1, THSD4, KDELR2, ARHGEF17, BMPR2, ALCAM, NFIA, HHIPL1, CCN2, PHLDB2, MAGED1, CAPN2,
SERTAD4, SIX4, FAM114A1, IRX5, FRMD6, B3GNT5, COL1A2, ANTXR1, SLC66A1LP, DIRAS3, PPP2R3A, PPIC, F3, RTN4, LMNA, SHC1, AC013461.1, BPNT2, CDC42BPA, C1orf226, ECM1, KITLG, PCDHGA12, LEPROT, SEPTIN10,
LAPTM4A, SEC31A, ITGB1, COL25A1, CORO1C, ARHGAP23, SPATS2L, C1orf198, AGRN, AHNAK2, CTNND1, FHL2, BCL2L2, EPN2, FLNC, TWF1, IL36R, ICMT, ADGRA3, PTPN14, TSPYL5, ZNF454, SPRY4, ZFYVE9, LTBP1,
CDR2L, RHOBTB3, COL1A1, AHCYL1, ALX1, OSBPL1A, LCA5, EXT1, ACVR1, FKBP9, TNFRSF1A, STX12, C5orf24, WWTR1, GPRC5B, TRPC1, GOLIM4, SLC6A15, VKORC1L1, MT2A, DAG1, TMEM59L, ANXA2P1, FBN2, CEP170B,
CD276, MPZL1, TPM1, B4GALT5, S100A13, SLK, PYGB, SERPINE1, LTBP2, CYTH3, TEAD3, ARPIN, ITGA5, TFAP2A, FOXL1, GRIN2D, UACA, SHROOM2, APCDD1L, TSPAN9, TEX2, FOXC2, FBN1, LINC02693, NFE2L1,
CDC42EP4, GALNT5, TRNP1, TJP2, NUMBL, FAM20B, MFN2, C1GALT1C1L, MRAS, KCTD3, AADAT, ARPC1A, TFG, CTD-3162L10.5, PDLIM7, MYO1C, CAV1, RHBDF1, ENAH, DOCK1, NECTIN2, TGFB2, CH17-472G23.1, ERLIN1, PARD3B,
VIM, DPYSL3, POPDC3, BOD1, TRPC4, SGMS2, SASH1, KDELR3, WNT5A, QSOX1, WWC2, VAPB, ZNF560, FAM162B, PLAAT1, PEA15, MDFI, MPDZ, FNDC3B, HAPLN1, JAG1, RAB34, RNF180, YWHAG, RP11-589M4.4,
MIMS2, KRT8P14, MCFD2, HMGA2, TMEM179, PLAT, AOX1, FIBCD1, ARMCX2, NEFH, PCDHGC5, ELOVL3, CCN1, AC234582.2, FBLL1, CAVIN3, SRPX2, TRIM2, RNF217, NTM, HOXC6, TMEM185B, PBX1, EXTL2, GCK
